SRB6
Saccharomyces cerevisiae, YeastEnrichr library PPI Hubs BioGRID 2018

Set type: interaction partners of the named gene

Genes (53):
ADA2, CCR4, clpB, CSE2, DHH1, GAL11, GAL4, GCN5, MED1, MED11, MED2, MED4, MED6, MED7, MED8, MLP1, MPT5, NAB2, NAM7, NUT1, NUT2, PGD1, PUF3, RGR1, RNQ1,
ROX3, RPL17B, RPL30, RPL8A, RPO21, RPS14B, RPS17B, SIN4, SNF1, SOH1, SPT7, SRB2, SRB4, SRB5, SRB7, SRB8, SSN2, SSN3, SSN8, SUA7, SWI5, TAF10, TAF14, TAF6, TFB4,
TFG2, VAM6, YAP1
